Organism: Homo sapiens
Source: Enrichr library Tabula Sapiens
Set type: marker genes of a cell type
Resource: https://tabula-sapiens-portal.ds.czbiohub.org/

Genes (100):
TUBB4B, RPS23, RPS27, RPLP1, RPL12, IER3, H3-3A, MYL6, RPL39, RPL32, MT-ND3, EEF1A1, MT-ND4, IFI27, IGFBP7, PTMA, FTH1, ACTG1, RPL34, RPS6, CLDN3, RPS7, WFDC2, MORN2, RPL8,
ATP5IF1, MT-CO1, RPL36, RPS15A, B2M, ANXA2, MT-ND2, RPS27A, S100A10, MT-ATP6, VIM, HSP90AA1, GAPDH, RPL30, SERF2, TMSB4X, DYNLL1, RPS2, RPS3, RPL3, RPSA, RPL28, RPS5, RPS8, RPL7A,
RPLP2, RPL13A, RPS28, RPS3A, UBB, MT-CO3, MT-CYB, GSTP1, RPS15, RPS16, JUN, SLPI, RPL14, S100A11, TPPP3, MT-ND5, HSP90AB1, RPL37, RPL26, RPS19, PRDX5, RPL18, RPL6, RPL19, SCGB2A1,
TMSB10, RPS18, RPL9, RPL15, CALM1, RPS4X, RPL37A, RPS14, RPL10A, CLDN4, RPL41, H3-3B, RPL11, RPS13, HSPB1, RPL29, ANXA1, RPS9, RPL35, RPL18A, RPL35A, ATP5F1E, TPT1, MT-CO2, RPS24

Gene list: Uterus-ciliated Epithelial Cell
